vulB2 anterior
Caenorhabditis elegans, WormBase anatomy annotations

Hermaphrodite vulva

Identifier: WBbt:0004480
Parent terms: is a vulB2

Genes expressed here (1):
- nhr-57 (Nuclear hormone receptor family member nhr-57): WBPaper00056812
